Organism: Homo sapiens
Source: Enrichr library Rare Diseases AutoRIF Gene Lists
Set type: genes associated with a disease
Resource: https://amp.pharm.mssm.edu/geneshot/

Genes (111):
- ALDH2 (aldehyde dehydrogenase 2 family member)
- ALPI (alkaline phosphatase, intestinal)
- APC (APC regulator of Wnt signaling pathway)
- ATM (ATM serine/threonine kinase)
- ATR (ATR checkpoint kinase)
- ATRIP (ATR interacting protein)
- BACH1 (BTB domain and CNC homolog 1)
- BARD1 (BRCA1 associated RING domain 1)
- BAX (BCL2 associated X, apoptosis regulator)
- BCR (BCR activator of RhoGEF and GTPase)
- BLID (BH3-like motif containing, cell death inducer)
- BLM (BLM RecQ like helicase)
- BMF (Bcl2 modifying factor)
- BRCA1 (BRCA1 DNA repair associated)
- BRCA2 (BRCA2 DNA repair associated)
- BRIP1 (BRCA1 interacting DNA helicase 1)
- CASP3 (caspase 3)
- CASP8 (caspase 8)
- CD34 (CD34 molecule)
- CD4 (CD4 molecule)
- CDH1 (cadherin 1)
- CDKN1A (cyclin dependent kinase inhibitor 1A)
- CDKN2A (cyclin dependent kinase inhibitor 2A)
- CHEK1 (checkpoint kinase 1)
- CHEK2 (checkpoint kinase 2)
- CHL1 (cell adhesion molecule L1 like)
- CSF3R (colony stimulating factor 3 receptor)
- DDX11 (DEAD/H-box helicase 11)
- DKC1 (dyskerin pseudouridine synthase 1)
- DNA2 (DNA replication helicase/nuclease 2)
- EME1 (essential meiotic structure-specific endonuclease 1)
- EPO (erythropoietin)
- ERBB2 (erb-b2 receptor tyrosine kinase 2)
- ERCC1 (ERCC excision repair 1, endonuclease non-catalytic subunit)
- ERCC4 (ERCC excision repair 4, endonuclease catalytic subunit)
- FAAP100 (FA core complex associated protein 100)
- FAAP20 (FA core complex associated protein 20)
- FAAP24 (FA core complex associated protein 24)
- FAN1 (FANCD2 and FANCI associated nuclease 1)
- FANCA (FA complementation group A)
- FANCB (FA complementation group B)
- FANCC (FA complementation group C)
- FANCD2 (FA complementation group D2)
- FANCE (FA complementation group E)
- FANCF (FA complementation group F)
- FANCG (FA complementation group G)
- FANCI (FA complementation group I)
- FANCL (FA complementation group L)
- FANCM (FA complementation group M)
- FAS (Fas cell surface death receptor)
- FLT3 (fms related receptor tyrosine kinase 3)
- GALE (UDP-galactose-4-epimerase)
- GATA2 (GATA binding protein 2)
- H2AX (H2A.X variant histone)
- HEBP1 (heme binding protein 1)
- HLA-A (major histocompatibility complex, class I, A)
- HMOX1 (heme oxygenase 1)
- HPRT1 (hypoxanthine phosphoribosyltransferase 1)
- KEAP1 (kelch like ECH associated protein 1)
- KIT (KIT proto-oncogene, receptor tyrosine kinase)
- MAF (MAF bZIP transcription factor)
- MAFK (MAF bZIP transcription factor K)
- MDC1 (mediator of DNA damage checkpoint 1)
- MGMT (O-6-methylguanine-DNA methyltransferase)
- MLH1 (mutL homolog 1)
- MPL (MPL proto-oncogene, thrombopoietin receptor)
- MRE11 (MRE11 double strand break repair nuclease)
- MSH2 (mutS homolog 2)
- MSH6 (mutS homolog 6)
- MTOR (mechanistic target of rapamycin kinase)
- MUS81 (MUS81 structure-specific endonuclease subunit)
- MYC (MYC proto-oncogene, bHLH transcription factor)
- NBN (nibrin)
- NFE2L2 (NFE2 like bZIP transcription factor 2)
- NQO1 (NAD(P)H quinone dehydrogenase 1)
- PALB2 (partner and localizer of BRCA2)
- PARP1 (poly(ADP-ribose) polymerase 1)
- PCNA (proliferating cell nuclear antigen)
- PGD (phosphogluconate dehydrogenase)
- PLK1 (polo like kinase 1)
- PMS2 (PMS1 homolog 2, mismatch repair system component)
- PTEN (phosphatase and tensin homolog)
- RAD18 (RAD18 E3 ubiquitin protein ligase)
- RAD50 (RAD50 double strand break repair protein)
- RAD51 (RAD51 recombinase)
- RAD51C (RAD51 paralog C)
- RAD51D (RAD51 paralog D)
- RAD52 (RAD52 DNA repair protein)
- RBBP8 (RB binding protein 8, endonuclease)
- REN (renin)
- REV1 (REV1 DNA directed polymerase)
- RHO (rhodopsin)
- RPA1 (replication protein A1)
- RPS19 (ribosomal protein S19)
- RUNX1 (RUNX family transcription factor 1)
- SCT (secretin)
- SLX4 (SLX4 structure-specific endonuclease subunit)
- STAT1 (signal transducer and activator of transcription 1)
- STK11 (serine/threonine kinase 11)
- TEC (tec protein tyrosine kinase)
- TERT (telomerase reverse transcriptase)
- TNF (tumor necrosis factor)
- TOP2A (DNA topoisomerase II alpha)
- TOPBP1 (DNA topoisomerase II binding protein 1)
- TP53 (tumor protein p53)
- UBE2T (ubiquitin conjugating enzyme E2 T)
- USP1 (ubiquitin specific peptidase 1)
- WRN (WRN RecQ like helicase)
- XPA (XPA, DNA damage recognition and repair factor)
- XRCC2 (X-ray repair cross complementing 2)
- XRCC3 (X-ray repair cross complementing 3)

Gene list: Congenital aplastic anemia
